Organism: Homo sapiens
Source: Harmonizome dataset DepMap CRISPR Gene Dependency
Set type: cell line
Association: gene-cell line associations by sensitivity of cell line to gene knockdown
Measurement: relative cell proliferation

Genes (320):
SLC29A1, PFKP, GNGT2, CD1B, TNIP1, FBXL3, ACVR1B, LRRTM2, COL9A3, NIPAL1, HK1, FAM180A, SLC16A3, BRINP3, PLAAT5, ABCA8, SEC24C, BSG, SPP1, IFNGR2, TMEM39A, HLA-E, DYNLT5, SAGE1, HOXD4,
IL3, ABHD16B, FHDC1, EPG5, GABRA2, RITA1, PPP3CA, SLC14A2, BEND6, ZNF474, MDFI, CDH8, INPP5J, NT5C2, SNPH, TAP2, TSSK2, GJB2, SMARCA2, MAFA, SOAT2, SRRM5, VSX2, FGB, ODAD3,
PURA, TAF7L, OR2H1, PGAM5, STUB1, DND1, DMXL2, CFH, ARHGEF15, KCNG4, CCDC78, CDPF1, RNF215, TDRD6, CREBBP, AGTR2, NOX1, SLC9A4, SLC35A5, HSD3B2, IP6K3, PGPEP1, DNAH11, IL20RA, FMOD,
MCTP1, AGBL4, CDC42BPB, PACRGL, CUZD1, ROS1, ANKRD44, NOVA2, VRTN, CKM, MUL1, AKAP11, FAM163A, LRIG2, SACK1F, IL25, VWDE, TROAP, CEP15, STX6, CFAP100, SNX24, GPD2, GRN, CDC42EP2,
RBM43, MVB12B, ITIH6, RUNDC1, DNAJC18, ELOA2, DTHD1, ADARB1, OR52J3, TDRD5, FBXL6, ME3, CAPN2, DEFB112, EPHA5, LATS2, GRM8, PLEKHN1, SLC26A9, F13B, MYO5B, SMAP2, ATP10D, STS, UBE4B,
MYBPC3, C1orf162, PRKAG2, SLC16A11, IGFL4, PSME3IP1, DLG4, FZD7, STAC2, MYO1D, CAMK4, CCDC24, MBL2, RAPH1, ABHD18, CPPED1, BBC3, PCDH11X, GJB3, C14orf93, MACIR, GJA1, OCM, PPP1R18, GRIK5,
OR8S1, RMC1, EPB41L2, SLC9B2, UBTD1, DYNLRB2, ADAM11, SUGP2, GAD2, ATL3, OSER1, ADH6, LIN37, IL36A, MAPK8, SEC24D, CAMKV, ANKLE1, MAP1LC3B, RPL41, FAAH2, ZNF208, MARVELD2, ASPM, TEX35,
FAM89B, ZNF157, VPS4B, TAT, SPATC1L, EPGN, KLF8, FOXO3B, SNRK, TEKT1, TMPRSS11D, SLC15A2, SOST, CST6, LMBRD2, NCKAP5L, OMA1, CBY2, FOXP3, CRISP1, CRLF3, TEX44, BCAR1, IRX1, DAB2IP,
ACP2, CHN1, FBXL5, SPSB4, ERP29, PLAAT3, SNX20, HSD17B13, MKI67, CPN2, CDK5RAP3, SLC6A7, VDAC2, DYNLT2B, SLC40A1, CXCL1, DMRTC2, MCIDAS, CFAP36, GALNTL5, PSD, MKLN1, ZNF227, P2RX2, OR11A1,
PROX1, DRP2, VPS37C, FAM241B, SLC9A2, FAM229A, LRRC27, FAM124A, ZPLD1, VSIG10, DEDD2, TMEM123, ACOX2, CLCA1, PDGFD, KRT14, DDO, HOXD12, BECN1, CD6, SLC15A1, HPCA, FAM184B, NPTN, ADK,
BTN3A1, EPYC, MYL2, ERBIN, NGF, MXI1, RUNX2, BEND7, HOXD9, CLEC14A, CSDE1, WASF1, HIF1A, CCDC158, ITGB3, PSMC3IP, MYL9, OLFML2A, IL17C, F2RL2, FAM174A, TIGD2, TMEM59, SNRPN, HECA,
BCAR3, OR2C3, FOXN1, NYX, UACA, PSMF1, HJV, GIT1, IHO1, ZRANB2, PNMA5, JRKL, EZH1, IFNLR1, PTPRD, HROB, KRTAP13-4, GPATCH1, COL5A3, XTBD1, LENG1, ACVR2A, CD28, GALNT18, DPY19L2,
LIPC, MTM1, DNAH1, PXN, NGB, ROCK1, ADH7, ADGRV1, TBC1D26, SIL1, NMRK2, CDRT15L2, ZNF34, TET2, ARID5A, CDC42BPG, C18orf54, CFC1, C20orf202, ANKRD11

Set: MB1
Link: https://depmap.org/portal/cell_line/ACH-001356
